Compound: ALG-055009
Species: Homo sapiens
Database: Probes & Drugs

Targets (6):
- ABCG2 (ATP binding cassette subfamily G member 2 (JR blood group)): cellular pActivity 4.46
- CYP2C9 (cytochrome P450 family 2 subfamily C member 9): biochemical pActivity 4.43
- SLCO1B1 (solute carrier organic anion transporter family member 1B1): cellular pActivity 4.62
- THRA (thyroid hormone receptor alpha): biochemical pActivity 6.44; cellular pActivity 6.72
- THRB (thyroid hormone receptor beta): biochemical pActivity 7.2; cellular pActivity 7.3
- UGT1A1 (UDP glucuronosyltransferase family 1 member A1): biochemical pActivity 4.43
